# resistance to chemicals: decreased (1-[4-(4-chlorophenyl)thiazol-2-yl]-2-(pentan-3-ylidene)hydrazine)

Organism: Saccharomyces cerevisiae S288C
Source: Saccharomyces Genome Database phenotype annotations

Genes whose perturbation gives this phenotype (2):
- GCN5 (histone acetyltransferase GCN5): null, classical genetics PMID:24513187
- SAS2 (histone acetyltransferase): null, classical genetics PMID:24513187

Parent terms: is a resistance to chemicals: decreased
